Structure: R1R_hyp
Species: Caenorhabditis elegans
Database: WormBase anatomy annotations
Description: male tail seam cell, R1 right.
Identifier: WBbt:0008044
Parent terms: is a R1_hyp

Genes expressed here (1):
- lin-29 (C2H2-type domain-containing protein;Zinc finger transcription factor lin-29): WBPaper00003403
